# GOBP_SNRNA_TRANSCRIPTION

Organism: Mus musculus
Source: MSigDB 2026.2.Mm, GO biological process

snRNA transcription

Members (17):
Uspl1 Ice1 Mepce Snapc5 Ell Larp7 Snapc3 Myod1 Polr3b Ice2 Ell2 Rpap2 Zc3h8 Snapc1 Snapc4 Ell3 Snapc2

Exact source: GO:0009301
